Compound: PD227799
Species: Homo sapiens
Database: Probes & Drugs

Targets (5):
- SKA: biochemical pActivity 5.98
- MAPT (microtubule associated protein tau): biochemical pActivity 4.85
- KDM4E (lysine demethylase 4E): biochemical pActivity 4.9
- ATM (ATM serine/threonine kinase): biochemical pActivity 6.15
- RORC (RAR related orphan receptor C): biochemical pActivity 5.43
